Organism: Homo sapiens
Source: Enrichr library Rare Diseases AutoRIF Gene Lists
Set type: genes associated with a disease
Resource: https://amp.pharm.mssm.edu/geneshot/

Genes (56):
- AFP (alpha fetoprotein)
- APOE (apolipoprotein E)
- APRT (adenine phosphoribosyltransferase)
- ARSA (arylsulfatase A)
- ARSB (arylsulfatase B)
- ARSH (arylsulfatase family member H)
- ARSI (arylsulfatase family member I)
- ARSJ (arylsulfatase family member J)
- ARSK (arylsulfatase family member K)
- ARSL (arylsulfatase L)
- BAD (BCL2 associated agonist of cell death)
- C2 (complement C2)
- CD1D (CD1d molecule)
- CD99 (CD99 molecule (Xg blood group))
- CEBPA (CCAAT enhancer binding protein alpha)
- CHN2 (chimerin 2)
- CMBL (carboxymethylenebutenolidase homolog)
- COG6 (component of oligomeric golgi complex 6)
- CYP19A1 (cytochrome P450 family 19 subfamily A member 1)
- DMD (dystrophin)
- ERP44 (endoplasmic reticulum protein 44)
- FGG (fibrinogen gamma chain)
- G6PD (glucose-6-phosphate dehydrogenase)
- GAL (galanin and GMAP prepropeptide)
- GALNS (galactosamine (N-acetyl)-6-sulfatase)
- GATA1 (GATA binding protein 1)
- GEM (GTP binding protein overexpressed in skeletal muscle)
- GLI1 (GLI family zinc finger 1)
- HSD17B2 (hydroxysteroid 17-beta dehydrogenase 2)
- IDS (iduronate 2-sulfatase)
- IDUA (alpha-L-iduronidase)
- IGF2R (insulin like growth factor 2 receptor)
- LARS1 (leucyl-tRNA synthetase 1)
- LMAN1 (lectin, mannose binding 1)
- LOX (lysyl oxidase)
- M6PR (mannose-6-phosphate receptor, cation dependent)
- MAL (mal, T cell differentiation protein (MAL blood group))
- MCC (MCC regulator of Wnt signaling pathway)
- MCOLN1 (mucolipin TRP cation channel 1)
- NOTCH1 (notch receptor 1)
- NPC1 (NPC intracellular cholesterol transporter 1)
- PGC (progastricsin)
- POR (cytochrome p450 oxidoreductase)
- PPARGC1A (PPARG coactivator 1 alpha)
- PSAP (prosaposin)
- SP1 (Sp1 transcription factor)
- ST14 (ST14 transmembrane serine protease matriptase)
- STS (steroid sulfatase)
- SULF1 (sulfatase 1)
- SULF2 (sulfatase 2)
- SUMF1 (sulfatase modifying factor 1)
- SUMF2 (sulfatase modifying factor 2)
- TFEB (transcription factor EB)
- VCX (variable charge X-linked)
- VIT (vitrin)
- WNT3A (Wnt family member 3A)

Set: Multiple sulfatase deficiency
